GO term: maintenance of mitotic sister chromatid cohesion
Species: Caenorhabditis elegans
Database: Gene Ontology annotations
Description: The process in which the association between sister chromatids of a replicated chromosome is maintained as chromosomes condense, attach to the spindle in a bipolar orientation, and congress to the metaphase plate during a mitotic cell cycle.
Identifier: GO:0034088
Parent terms: is a maintenance of sister chromatid cohesion; part of mitotic sister chromatid cohesion
Aspect: biological process
Evidence codes: IBA biological aspect of ancestor; IMP mutant phenotype; ISS sequence or structural similarity

Genes annotated directly (5):
- sep-1 (Separin homolog sep-1): involved in, IMP PMID:12498686
- scc-2 (Nipped-B-like protein scc-2): involved in, ISS
- mau-2 (Maternal uncoordinated protein 2): involved in, ISS; IBA
- ify-1 (Securin-like protein): involved in, IMP PMID:12498686
- dscc-1 (Sister chromatid cohesion protein DCC1): involved in, IBA

Complexes and other annotated entities (1):
- Separase-Securin complex: involved in, IMP PMID:12498686
